microRNA set: KIAA0391
Species: Homo sapiens
Database: miEAA, miRTarBase mature

microRNAs (57):
hsa-let-7a-5p, hsa-let-7b-5p, hsa-let-7c-5p, hsa-let-7d-5p, hsa-let-7e-5p, hsa-let-7f-5p, hsa-let-7g-5p, hsa-let-7i-5p, hsa-miR-1182, hsa-miR-148a-5p, hsa-miR-1827, hsa-miR-1910-3p, hsa-miR-193a-5p, hsa-miR-202-3p, hsa-miR-203b-3p, hsa-miR-2117, hsa-miR-2467-3p, hsa-miR-31-3p, hsa-miR-3612, hsa-miR-3658, hsa-miR-377-5p, hsa-miR-4257, hsa-miR-431-5p, hsa-miR-4423-5p, hsa-miR-4446-3p,
hsa-miR-4458, hsa-miR-4476, hsa-miR-4500, hsa-miR-4524a-3p, hsa-miR-4524b-3p, hsa-miR-455-3p, hsa-miR-4656, hsa-miR-4695-5p, hsa-miR-4699-5p, hsa-miR-4721, hsa-miR-4726-3p, hsa-miR-4768-5p, hsa-miR-4781-3p, hsa-miR-513c-5p, hsa-miR-514b-5p, hsa-miR-6086, hsa-miR-6499-3p, hsa-miR-650, hsa-miR-6501-5p, hsa-miR-6511a-5p, hsa-miR-6516-5p, hsa-miR-665, hsa-miR-6833-3p, hsa-miR-6840-3p, hsa-miR-6873-3p,
hsa-miR-6876-5p, hsa-miR-7160-5p, hsa-miR-7162-3p, hsa-miR-744-3p, hsa-miR-7856-5p, hsa-miR-8065, hsa-miR-98-5p
